# cyclin-dependent protein serine/threonine kinase activity

Organism: Xenopus tropicalis
Source: Gene Ontology annotations
Aspect: molecular function
Evidence codes: IBA biological aspect of ancestor; IEA electronic annotation; ISS sequence or structural similarity

Cyclin-dependent catalysis of the reactions: ATP + protein serine = ADP + protein serine phosphate, and ATP + protein threonine = ADP + protein threonine phosphate.

Genes annotated directly (2):
- cdk5 (cyclin-dependent kinase 5): enables, IBA
- cdk14 (cyclin-dependent kinase 14): enables, IEA; ISS; IBA

Genes annotated directly: enables, IEA; IBA (10):
- cdk19 (cyclin-dependent kinase 19)
- cdk9 (cyclin-dependent kinase 9)
- cdk6 (cyclin-dependent kinase 6)
- cdk18 (cyclin-dependent kinase 18)
- cdk16 (cyclin-dependent kinase 16)
- cdk7 (cyclin-dependent kinase 7)
- cdk4 (cyclin-dependent kinase 4)
- cdk2 (cyclin-dependent kinase 2)
- cdk1 (cyclin-dependent kinase 1)
- cdk15 (cyclin-dependent kinase 15)

Genes annotated directly: enables, IEA (11):
- mok (MOK protein kinase)
- cdkl2 (cyclin dependent kinase like 2)
- cdk13 (cyclin-dependent kinase 13)
- cdk10 (cyclin-dependent kinase 10)
- cdkl5 (cyclin dependent kinase like 5)
- cdk17 (cyclin-dependent kinase 17)
- cdk11b (cyclin-dependent kinase 11B)
- cdkl1 (cyclin dependent kinase like 1)
- cdkl4 (cyclin dependent kinase like 4)
- cdk8 (cyclin-dependent kinase 8)
- cdk12 (cyclin-dependent kinase 12)

Identifier: GO:0004693
Synonyms: CDK activity; CDK, catalytic subunit activity; cyclin-dependent protein kinase, intrinsic catalyst activity
Parent terms: is a protein serine/threonine kinase activity; is a cyclin-dependent protein kinase activity
